Organism: Homo sapiens
Source: MSigDB 2026.2.Hs, GO cellular component

Members (6):
- PCID2 (PCI domain containing 2)
- SEM1 (SEM1 26S proteasome subunit)
- MCM3AP (minichromosome maintenance complex component 3 associated protein)
- ENY2 (ENY2 transcription and export complex 2 subunit)
- CETN2 (centrin 2)
- CETN3 (centrin 3)

Set: GOCC_TRANSCRIPTION_EXPORT_COMPLEX_2
transcription export complex 2
Exact source: GO:0070390
